Gene list: GOBP_POSITIVE_REGULATION_OF_EXCITATORY_SYNAPSE_ASSEMBLY
Species: Mus musculus
Database: MSigDB 2026.2.Mm, GO biological process
Description: positive regulation of excitatory synapse assembly
Exact source: GO:1904891

Members (6):
- Dlg4 (discs large MAGUK scaffold protein 4)
- Wnt7a (WNT family member 7A)
- Vstm5 (V-set and transmembrane domain containing 5)
- Sema4a (sema domain, immunoglobulin domain (Ig), transmembrane domain (TM) and short cytoplasmic domain, (semaphorin) 4A)
- Lrrc4c (leucine rich repeat containing 4C)
- Cdkl5 (cyclin dependent kinase like 5)
